CAPN15
Homo sapiens, miEAA, miRTarBase mature

microRNAs (107):
hsa-miR-548ah-5p, hsa-miR-6856-3p, hsa-miR-484, hsa-miR-4508, hsa-miR-4688, hsa-miR-6836-5p, hsa-miR-142-5p, hsa-miR-92b-3p, hsa-miR-671-5p, hsa-miR-20b-5p, hsa-miR-4739, hsa-miR-6883-5p, hsa-miR-6780a-3p, hsa-miR-6742-5p, hsa-miR-519d-3p, hsa-miR-6835-5p, hsa-miR-92a-2-5p, hsa-miR-664a-5p, hsa-miR-4763-3p, hsa-miR-6744-3p, hsa-miR-6756-5p, hsa-miR-24-3p, hsa-miR-20a-5p, hsa-miR-744-5p, hsa-miR-4287,
hsa-miR-3922-3p, hsa-miR-4498, hsa-miR-7150, hsa-miR-7110-5p, hsa-miR-762, hsa-miR-491-5p, hsa-miR-4794, hsa-miR-27b-3p, hsa-miR-4441, hsa-miR-140-3p, hsa-miR-6781-5p, hsa-miR-4736, hsa-miR-615-5p, hsa-miR-6878-3p, hsa-miR-3184-5p, hsa-miR-331-3p, hsa-miR-3064-5p, hsa-miR-4707-3p, hsa-miR-544b, hsa-miR-3151-5p, hsa-miR-3126-5p, hsa-miR-27a-3p, hsa-miR-6132, hsa-miR-5001-5p, hsa-miR-486-3p,
hsa-miR-4781-5p, hsa-miR-93-5p, hsa-miR-4472, hsa-miR-1200, hsa-miR-6743-5p, hsa-miR-106b-5p, hsa-miR-4685-3p, hsa-miR-6785-5p, hsa-miR-185-3p, hsa-miR-3918, hsa-miR-4757-5p, hsa-miR-6852-3p, hsa-miR-6751-5p, hsa-miR-513a-5p, hsa-miR-3909, hsa-miR-7-5p, hsa-miR-1321, hsa-miR-6796-5p, hsa-miR-6875-5p, hsa-miR-4284, hsa-miR-98-5p, hsa-miR-4728-5p, hsa-miR-149-3p, hsa-miR-193b-3p, hsa-let-7d-3p,
hsa-miR-4796-3p, hsa-miR-4469, hsa-miR-4485-5p, hsa-miR-4324, hsa-miR-5186, hsa-miR-6766-5p, hsa-miR-106a-5p, hsa-miR-4270, hsa-miR-526b-3p, hsa-miR-4447, hsa-miR-6842-5p, hsa-miR-6504-5p, hsa-miR-4492, hsa-miR-608, hsa-miR-7845-5p, hsa-miR-3176, hsa-miR-6754-5p, hsa-miR-320a-3p, hsa-miR-6877-5p, hsa-miR-1207-5p, hsa-miR-6867-3p, hsa-miR-149-5p, hsa-miR-6803-5p, hsa-miR-7113-3p, hsa-miR-615-3p,
hsa-miR-4651, hsa-miR-6752-5p, hsa-miR-4756-5p, hsa-miR-5590-3p, hsa-miR-17-5p, hsa-miR-423-5p, hsa-miR-3609
